Organism: Homo sapiens
Source: Human Phenotype Ontology gene annotations

Genes with this phenotype in their diseases (62):
- DST (dystonin): hereditary sensory and autonomic neuropathy type 6 (OMIM:614653, 2/3)
- COL25A1 (collagen type XXV alpha 1 chain): Neurogenic arthrogryposis multiplex congenita (ORPHA:1143, occasional)
- KDM3B (lysine demethylase 3B): Diets-Jongmans syndrome (OMIM:618846, 4/14)
- HNRNPK (heterogeneous nuclear ribonucleoprotein K): Au-Kline syndrome (OMIM:616580, 1/2)
- NPAP1 (nuclear pore associated protein 1): Prader-Willi syndrome (OMIM:176270, 70/244)
- PWAR1 (Prader Willi/Angelman region RNA 1): Prader-Willi syndrome (OMIM:176270, 70/244)
- TPM2 (tropomyosin 2): Childhood-onset nemaline myopathy (ORPHA:171439, occasional)
- VARS1 (valyl-tRNA synthetase 1): neurodevelopmental disorder with microcephaly, seizures, and cortical atrophy (OMIM:617802, 1/2)
- IARS2 (isoleucyl-tRNA synthetase 2, mitochondrial): cataract-growth hormone deficiency-sensory neuropathy-sensorineural hearing loss-skeletal dysplasia syndrome (OMIM:616007, 1/1)
- PWRN1 (Prader-Willi region non-protein coding RNA 1): Prader-Willi syndrome (OMIM:176270, 70/244)
- FGFR3 (fibroblast growth factor receptor 3): thanatophoric dysplasia type 1 (OMIM:187600, 1/1); severe achondroplasia-developmental delay-acanthosis nigricans syndrome (OMIM:616482, 4/4)
- MAGEL2 (MAGE family member L2): Prader-Willi syndrome (OMIM:176270, 70/244)
- COL1A1 (collagen type I alpha 1 chain): Ehlers-Danlos syndrome, arthrochalasia type (OMIM:130060); Arthrochalasia Ehlers-Danlos syndrome (ORPHA:1899, occasional)
- KBTBD13 (kelch repeat and BTB domain containing 13): Childhood-onset nemaline myopathy (ORPHA:171439, occasional)
- DTYMK (deoxythymidylate kinase): neurodegeneration, childhood-onset, with progressive microcephaly (OMIM:619847, 1/2)
- ACTA1 (actin alpha 1, skeletal muscle): Severe congenital nemaline myopathy (ORPHA:171430, frequent); congenital myopathy 2c, severe infantile, autosomal dominant (OMIM:620278, 1/1); Childhood-onset nemaline myopathy (ORPHA:171439, occasional)
- PIGA (phosphatidylinositol glycan anchor biosynthesis class A): multiple congenital anomalies-hypotonia-seizures syndrome 2 (OMIM:300868, 2/3)
- KLHL41 (kelch like family member 41): Severe congenital nemaline myopathy (ORPHA:171430, frequent); nemaline myopathy 9 (OMIM:615731, 2/4); Childhood-onset nemaline myopathy (ORPHA:171439, occasional)
- TPM3 (tropomyosin 3): Childhood-onset nemaline myopathy (ORPHA:171439, occasional)
- KLHL40 (kelch like family member 40): Severe congenital nemaline myopathy (ORPHA:171430, frequent)
- SON (SON DNA and RNA binding protein): ZTTK syndrome (OMIM:617140, 1/1)
- UQCC2 (ubiquinol-cytochrome c reductase complex assembly factor 2): mitochondrial complex III deficiency nuclear type 7 (OMIM:615824, 1/1)
- LMOD3 (leiomodin 3): nemaline myopathy 10 (OMIM:616165, 4/21); Severe congenital nemaline myopathy (ORPHA:171430, frequent)
- OPA1 (OPA1 mitochondrial dynamin like GTPase): mitochondrial DNA depletion syndrome 14B (cardioencephalomyopathic type) (OMIM:616896, 1/2)
- SCN4A (sodium voltage-gated channel alpha subunit 4): congenital myopathy 22A, classic (OMIM:620351, 4/6); congenital myopathy 22B (OMIM:620369, 3/10)
- ASXL3 (ASXL transcriptional regulator 3): Bainbridge-Ropers syndrome (OMIM:615485, 1/1)
- HERC2 (HECT and RLD domain containing E3 ubiquitin protein ligase 2): Prader-Willi syndrome (OMIM:176270, 70/244)
- SNHG14 (small nucleolar RNA host gene 14): Prader-Willi syndrome (OMIM:176270, 70/244)
- MYH3 (myosin heavy chain 3): Freeman-Sheldon syndrome (OMIM:193700)
- ZNF699 (zinc finger protein 699): DEGCAGS syndrome (OMIM:619488, 1/13)
- DHCR7 (7-dehydrocholesterol reductase): Smith-Lemli-Opitz syndrome (OMIM:270400)
- EEFSEC (eukaryotic elongation factor, selenocysteine-tRNA specific): neurodevelopmental disorder with progressive spasticity and brain abnormalities (OMIM:621102, 1/1)
- ORC1 (origin recognition complex subunit 1): Meier-Gorlin syndrome 1 (OMIM:224690)
- SNORD115-1 (small nucleolar RNA, C/D box 115-1): Prader-Willi syndrome (OMIM:176270, 70/244)
- LTBP4 (latent transforming growth factor beta binding protein 4): cutis laxa with severe pulmonary, gastrointestinal and urinary anomalies (OMIM:613177, 1/4)
- SNORD116-1 (small nucleolar RNA, C/D box 116-1): Prader-Willi syndrome (OMIM:176270, 70/244)
- RMRP (RNA component of mitochondrial RNA processing endoribonuclease): cartilage-hair hypoplasia (OMIM:250250, 17/81)
- MKS1 (MKS transition zone complex subunit 1): Meckel syndrome, type 1 (OMIM:249000)
- RYR1 (ryanodine receptor 1): King Denborough syndrome (OMIM:619542, 1/1)
- CHST3 (carbohydrate sulfotransferase 3): spondyloepiphyseal dysplasia with congenital joint dislocations (OMIM:143095, 3/6)
- ACY1 (aminoacylase 1): aminoacylase 1 deficiency (OMIM:609924, 1/1)
- UGGT1 (UDP-glucose glycoprotein glucosyltransferase 1): Congenital disorder of glycosylation, type IICC (OMIM:621381, 2/2)
- MKRN3-AS1 (MKRN3 antisense RNA 1): Prader-Willi syndrome (OMIM:176270, 70/244)
- UBAP2L (ubiquitin associated protein 2 like): neurodevelopmental disorder with impaired language, behavioral abnormalities, and dysmorphic facies (OMIM:620494, 2/2)
- PEX1 (peroxisomal biogenesis factor 1): peroxisome biogenesis disorder 1A (Zellweger) (OMIM:214100)
- CFL2 (cofilin 2): nemaline myopathy 7 (OMIM:610687, 1/2)
- HACD1 (3-hydroxyacyl-CoA dehydratase 1): congenital myopathy 11 (OMIM:619967, 3/7)
- CRTAP (cartilage associated protein): osteogenesis imperfecta type 7 (OMIM:610682)
- ERGIC1 (endoplasmic reticulum-golgi intermediate compartment 1): Neurogenic arthrogryposis multiplex congenita (ORPHA:1143, occasional)
- MKRN3 (makorin ring finger protein 3): Prader-Willi syndrome (OMIM:176270, 70/244)
- ASH1L (ASH1 like histone lysine methyltransferase): intellectual developmental disorder, autosomal dominant 52 (OMIM:617796, 1/1)
- PRKAG2 (protein kinase AMP-activated non-catalytic subunit gamma 2): lethal congenital glycogen storage disease of heart (OMIM:261740, 2/5)
- SLC26A2 (solute carrier family 26 member 2): achondrogenesis type IB (OMIM:600972)
- COL1A2 (collagen type I alpha 2 chain): Ehlers-Danlos syndrome, arthrochalasia type, 2 (OMIM:617821); Arthrochalasia Ehlers-Danlos syndrome (ORPHA:1899, occasional)
- KDM6B (lysine demethylase 6B): neurodevelopmental disorder with coarse facies and mild distal skeletal abnormalities (OMIM:618505, 1/1)
- PTPN23 (protein tyrosine phosphatase non-receptor type 23): neurodevelopmental disorder and structural brain anomalies with or without seizures and spasticity (OMIM:618890, 1/1)
- POR (cytochrome p450 oxidoreductase): Antley-Bixler syndrome with genital anomalies and disordered steroidogenesis (OMIM:201750, 1/3)
- RNU4ATAC (RNA, U4atac small nuclear): microcephalic osteodysplastic primordial dwarfism type I (OMIM:210710, 1/10)
- SHPK (sedoheptulokinase): Isolated sedoheptulokinase deficiency (ORPHA:440713, frequent)
- SCYL2 (SCY1 like pseudokinase 2): Neurogenic arthrogryposis multiplex congenita (ORPHA:1143, occasional)
- NEB (nebulin): Severe congenital nemaline myopathy (ORPHA:171430, frequent); Childhood-onset nemaline myopathy (ORPHA:171439, occasional)
- MYPN (myopalladin): Childhood-onset nemaline myopathy (ORPHA:171439, occasional)

Phenotype: Breech presentation
A position of the fetus at delivery in which the fetus enters the birth canal with the buttocks or feet first.
Identifier: HP:0001623
Synonyms: Breech presentation at birth; Feet or buttocks of fetus positioned near opening of uterus; Feet or buttocks of foetus positioned near opening of uterus
Parent terms: is a Abnormal delivery
